Organism: Caenorhabditis elegans
Source: Alliance of Genome Resources disease annotations
Evidence codes: IEA electronic annotation

Associated genes (1):
- lrk-1 (Leucine-rich repeat serine/threonine-protein kinase 1): implicated via orthology, IEA based on LRRK1 (Hsa)

Disease: osteosclerotic metaphyseal dysplasia
A metaphyseal dysplasia that is characterized by distinctive radiographic changes, including osteosclerosis localized predominantly to the metaphyses of the long bones and that has material basis in homozygous mutation in the LRRK1 gene on chromosome 15q26.
Identifier: DOID:0081111
Synonyms: LRRK1-RELATED CONDITION; OSMD
Parent terms: is a autosomal recessive disease; is a metaphyseal dysplasia; is a osteosclerosis; is a Muscle Hypotonia; is a Developmental Disabilities
